Signature: Leukemia_Passioura05_43genes
Species: Homo sapiens
Database: GeneSigDB
Description: Table S4 ? Genes down-regulated by N-rasG13R in U937 cells
Tissue: Leukemia
Study organism: Human
Platform: Clontech_Atlas_13K
Source paper: PMID 15705876, TableS41

Genes (43):
- ABL2 (ABL proto-oncogene 2, non-receptor tyrosine kinase)
- AIF1 (allograft inflammatory factor 1)
- AOAH (acyloxyacyl hydrolase)
- AURKB (aurora kinase B)
- BCL7B (BAF chromatin remodeling complex subunit BCL7B)
- CDC123 (cell division cycle 123)
- CGRRF1 (cell growth regulator with ring finger domain 1)
- CHD3 (chromodomain helicase DNA binding protein 3)
- CSK (C-terminal Src kinase)
- DARS1 (aspartyl-tRNA synthetase 1)
- DDB2 (damage specific DNA binding protein 2)
- EEF2 (eukaryotic translation elongation factor 2)
- ERBB2 (erb-b2 receptor tyrosine kinase 2)
- ERCC2 (ERCC excision repair 2, TFIIH core complex helicase subunit)
- ERCC3 (ERCC excision repair 3, TFIIH core complex helicase subunit)
- FGFR2 (fibroblast growth factor receptor 2)
- GAPDH (glyceraldehyde-3-phosphate dehydrogenase)
- GART (phosphoribosylglycinamide formyltransferase, phosphoribosylglycinamide synthetase, phosphoribosylaminoimidazole synthetase)
- IGF1 (insulin like growth factor 1)
- IGFBP2 (insulin like growth factor binding protein 2)
- IRF5 (interferon regulatory factor 5)
- KIT (KIT proto-oncogene, receptor tyrosine kinase)
- KPNA3 (karyopherin subunit alpha 3)
- MAD2L1 (mitotic arrest deficient 2 like 1)
- MADD (MAP kinase activating death domain)
- MET (MET proto-oncogene, receptor tyrosine kinase)
- MFNG (MFNG O-fucosylpeptide 3-beta-N-acetylglucosaminyltransferase)
- MSH6 (mutS homolog 6)
- NME4 (NME/NM23 nucleoside diphosphate kinase 4)
- PRAME (PRAME nuclear receptor transcriptional regulator)
- PRIM1 (DNA primase subunit 1)
- PTCH1 (patched 1)
- RB1 (RB transcriptional corepressor 1)
- RFC4 (replication factor C subunit 4)
- RPL10 (ribosomal protein L10)
- SFSWAP (splicing factor SWAP)
- SIAH2 (siah E3 ubiquitin protein ligase 2)
- SORL1 (sortilin related receptor 1)
- STK24 (serine/threonine kinase 24)
- TFAP4 (transcription factor AP-4)
- TOP1 (DNA topoisomerase I)
- TRAIP (TRAF interacting protein)
- YES1 (YES proto-oncogene 1, Src family tyrosine kinase)
